SMARCA5 (Homo sapiens): relations recorded in curated interaction databases

SMARCA5 interacts with AATK (IntAct/BioGRID) [PMID 35384245]; ABCE1 (BioGRID) [PMID 25659154]; ACTB (HPRD) [PMID 16514417]; ACTC1 (BioGRID) [PMID 30890647]; ADARB1 (BioGRID) [PMID 32433965]; ADGRG2 (HPRD) [PMID 12167701]; ADIPOQ (BIND) [PMID 15616580]; AHCYL1 (BioGRID) [PMID 35831314]; AIM2 (IntAct/BioGRID) [PMID 25665578]; AKAP8 (DIP) [PMID 23995757]; AR (BioGRID) [PMID 34585037, 35785414]; ARHGAP24 (BioGRID) [PMID 36168627]; ARNT (BioGRID) [PMID 27684187]; ARPC4 (BIND) [PMID 15616580]; ASH2L (DIP) [PMID 23995757]; ATG16L1 (BioGRID) [PMID 30196744]; ATM (BioGRID) [PMID 24800743]; ATP1A1 (BioGRID) [PMID 35681168]; AXL (IntAct/BioGRID) [PMID 35384245]; BAZ1A (BIND/IntAct/BioGRID/HPRD) [PMID 10655480, 10747848, 10880450, 11980720, 12198550, 12374985 and 4 more]; BAZ1B (IntAct/BioGRID/HPRD) [PMID 11980720, 16514417, 16603771, 22939629, 23555303, 24981860 and 6 more]; BAZ2A (BIND/IntAct/BioGRID) [PMID 11532953, 16085498, 16514417, 19578370, 35271311]; BAZ2B (IntAct) [PMID 31964889]; BCL11A (BioGRID) [PMID 24981860]; BEND3 (BioGRID) [PMID 26100909].
SMARCA5 interacts with BIRC3 (BioGRID) [PMID 30948266]; BMI1 (BioGRID/HPRD) [PMID 12167701, 24457600]; BPTF (IntAct/DIP/BioGRID) [PMID 22729083, 23995757, 24981860, 35271311, 35831314]; BRCA1 (BioGRID) [PMID 25184681, 26831064]; BRD2 (BioGRID) [PMID 30554943, 31753913]; BRD3 (BioGRID) [PMID 30554943]; BRD4 (BioGRID) [PMID 30554943, 31239290, 32416067, 33567268]; BRMS1L (BioGRID) [PMID 24981860]; C17orf49 (DIP/BioGRID) [PMID 20850016, 23508102, 23995757, 24981860, 33961781]; C9orf78 (BioGRID) [PMID 35241646]; CACNB3 (BIND) [PMID 15616580]; CBX1 (IntAct/BioGRID) [PMID 26496610]; CBX3 (BioGRID) [PMID 35271311, 35831314]; CBX4 (HPRD) [PMID 12167701]; CCDC14 (BIND) [PMID 15616580]; CCDC8 (BioGRID) [PMID 24711643]; CCND2 (BIND) [PMID 15616580]; CCNF (BioGRID) [PMID 36114006]; CDC5L (IntAct/BioGRID) [PMID 20467437]; CDCA3 (BIND) [PMID 15616580]; CDK2 (BioGRID) [PMID 21319273]; CDK2AP1 (BioGRID) [PMID 24981860]; CDK4 (BIND) [PMID 15616580]; CDKN1B (BIND) [PMID 15616580]; CDT1 (BioGRID) [PMID 18162579, 21937426].
SMARCA5 interacts with CEBPB (BioGRID) [PMID 22242598]; CECR2 (BioGRID) [PMID 22154806, 31753913, 35271311]; CENPA (BioGRID) [PMID 15009096, 34079125]; CFTR (IntAct) [PMID 36012204]; CGAS (BioGRID) [PMID 30471916]; CHD3 (IntAct/BioGRID) [PMID 12198550, 24981860, 28977666, 35831314]; CHD4 (IntAct/BioGRID) [PMID 24981860, 28977666, 32744500, 35831314]; CHMP4C (BioGRID) [PMID 31586073]; CHRAC1 (BioGRID/HPRD) [PMID 10880450, 12434153, 14759371, 22939629, 26344197, 35271311 and 1 more]; CIC (BioGRID) [PMID 29844126]; CIT (BioGRID) [PMID 31586073]; CLASP2 (BIND) [PMID 15616580]; CLEC16A (BioGRID) [PMID 36538041]; COBLL1 (BioGRID) [PMID 35831314]; COPS3 (BioGRID) [PMID 26344197, 35831314]; COPS5 (BioGRID) [PMID 35831314]; COX15 (IntAct/BioGRID) [PMID 29128334]; CPSF2 (BioGRID) [PMID 35831314]; CPSF4 (BioGRID) [PMID 35831314]; CREB1 (BioGRID/HPRD) [PMID 16675956]; CSNK2B (BioGRID) [PMID 35271311]; CTDSPL (BIND) [PMID 15616580]; CTNNB1 (BioGRID) [PMID 16510874, 16510875, 27684187]; CUL4A (BioGRID) [PMID 35831314]; CUL5 (IntAct/BioGRID) [PMID 21145461].
SMARCA5 interacts with CUL7 (BioGRID) [PMID 24711643]; CXXC1 (DIP) [PMID 23995757]; DAXX (IntAct/BioGRID) [PMID 26496610]; DCN (BIND) [PMID 15616580]; DDB1 (BioGRID) [PMID 35831314]; DDX11 (BIND) [PMID 15616580]; DDX18 (BioGRID) [PMID 24981860]; DDX21 (BioGRID) [PMID 35831314]; DEK (BioGRID) [PMID 35831314]; DEPDC1B (BioGRID) [PMID 32203420]; DHX38 (BioGRID) [PMID 35831314]; DLST (IntAct/BioGRID) [PMID 29128334]; DNAJA2 (BioGRID) [PMID 35831314]; DNMT1 (BioGRID) [PMID 15313181]; DNMT3B (BIND/BioGRID/HPRD) [PMID 15120635, 15148359]; DOT1L (BioGRID) [PMID 35850772]; DPF2 (BioGRID) [PMID 28533407]; DPY30 (IntAct/DIP/BioGRID) [PMID 23995757, 35271311]; E2F1 (BIND) [PMID 12629508]; E2F4 (BIND) [PMID 11799066]; ECT2 (BioGRID) [PMID 31586073]; EED (BioGRID) [PMID 24457600, 24981860]; EFTUD2 (BioGRID) [PMID 28515276, 35831314]; EIF3E (IntAct/BioGRID) [PMID 26496610]; EIF4A3 (BioGRID) [PMID 22939629].
SMARCA5 interacts with EML4 (BioGRID) [PMID 35831314]; ENO2 (BIND) [PMID 15616580]; EPB41L2 (BioGRID) [PMID 35831314]; EPHA3 (BIND) [PMID 15616580]; ERC1 (BIND) [PMID 15616580]; ERCC6 (BioGRID) [PMID 26030138]; ESR1 (BioGRID) [PMID 33731348]; ESR2 (IntAct/BioGRID) [PMID 21182203, 29509190]; EZH2 (BioGRID) [PMID 24981860, 28068325, 36517590]; FANCD2 (BioGRID) [PMID 31180492]; FBL (IntAct/BioGRID) [PMID 29568061]; FBXO32 (BioGRID) [PMID 33462405]; FGFBP1 (BioGRID) [PMID 33961781]; FGFR3 (IntAct/BioGRID) [PMID 35384245]; FHIT (BIND) [PMID 15616580]; FLII (BioGRID) [PMID 35831314]; FLT1 (IntAct/BioGRID) [PMID 35384245]; FLT3 (IntAct/BioGRID) [PMID 35384245]; FLT4 (IntAct/BioGRID) [PMID 35384245]; FMO2 (BioGRID) [PMID 22242598]; FNBP1 (BioGRID) [PMID 35831314]; FOXB1 (IntAct/BioGRID) [PMID 25609649]; FOXC1 (IntAct/BioGRID) [PMID 25609649, 34551306]; FOXC2 (IntAct/BioGRID) [PMID 25609649]; FOXE1 (IntAct/BioGRID) [PMID 25609649].
SMARCA5 interacts with FOXG1 (IntAct/BioGRID) [PMID 25609649]; FOXJ2 (IntAct/BioGRID) [PMID 25609649]; FOXJ3 (IntAct/BioGRID) [PMID 25609649]; FOXK2 (IntAct/BioGRID) [PMID 25609649]; FOXL1 (IntAct/BioGRID) [PMID 25609649]; FOXM1 (IntAct/BioGRID) [PMID 25609649]; FOXQ1 (IntAct/BioGRID) [PMID 25609649]; FOXR1 (IntAct/BioGRID) [PMID 25609649]; FOXS1 (IntAct/BioGRID) [PMID 25609649]; FTH1 (BioGRID) [PMID 35831314]; G3BP1 (IntAct) [PMID 34901782]; GAP43 (BIND) [PMID 15616580]; GAPDH (BIND) [PMID 15616580]; GATA4 (BioGRID) [PMID 35182466]; GATAD2A (BioGRID) [PMID 24981860]; GATAD2B (BioGRID) [PMID 24981860]; GJB1 (BIND) [PMID 15616580]; GOLGA3 (BioGRID) [PMID 35831314]; GPS1 (BioGRID) [PMID 35831314]; GRB2 (IntAct) [PMID 12577067]; GSG1 (BIND) [PMID 15616580]; GSK3A (IntAct/BioGRID) [PMID 30824926]; H1-0 (BioGRID) [PMID 35271311]; H1-4 (BioGRID) [PMID 33961781]; H2AC21 (BioGRID) [PMID 11691835].
SMARCA5 interacts with H2AC4 (BioGRID) [PMID 27248496]; H2AC8 (BioGRID) [PMID 27248496]; H2AX (BioGRID) [PMID 28242625]; H2AZ1 (BioGRID) [PMID 28242625, 35271311]; H2BC10 (BioGRID) [PMID 34079125]; H2BC21 (BioGRID) [PMID 35271311]; H2BC3 (BioGRID) [PMID 27248496]; H2BC4 (BioGRID) [PMID 34079125]; H2BC6 (BioGRID) [PMID 34079125]; H2BC7 (BioGRID) [PMID 34079125]; H2BC8 (BioGRID) [PMID 34079125]; H3-3A (BIND/BioGRID/HPRD) [PMID 15616580, 16917504, 36089195]; H3-3B (BIND/BioGRID/HPRD) [PMID 15616580, 16917504, 36089195]; H3C1 (IntAct/BioGRID) [PMID 11691835, 15616580, 23319141, 29568061, 34079125, 36089195]; H3C10 (IntAct/BioGRID) [PMID 11691835, 15616580, 23319141, 29568061, 34079125, 36089195]; H3C11 (IntAct/BioGRID) [PMID 11691835, 15616580, 23319141, 29568061, 34079125, 36089195]; H3C12 (IntAct/BioGRID) [PMID 11691835, 15616580, 23319141, 29568061, 34079125, 36089195]; H3C13 (BioGRID) [PMID 35831314]; H3C14 (BioGRID) [PMID 35831314]; H3C15 (BioGRID) [PMID 35831314]; H3C2 (IntAct/BioGRID) [PMID 11691835, 15616580, 23319141, 29568061, 34079125, 36089195]; H3C3 (IntAct/BioGRID) [PMID 11691835, 15616580, 23319141, 29568061, 34079125, 36089195]; H3C4 (IntAct/BioGRID) [PMID 11691835, 15616580, 23319141, 29568061, 34079125, 36089195]; H3C6 (IntAct/BioGRID) [PMID 11691835, 15616580, 23319141, 29568061, 34079125, 36089195]; H3C7 (IntAct/BioGRID) [PMID 11691835, 15616580, 23319141, 29568061, 34079125, 36089195].
SMARCA5 interacts with H3C8 (IntAct/BioGRID) [PMID 11691835, 15616580, 23319141, 29568061, 34079125, 36089195]; H4C1 (IntAct/BioGRID) [PMID 11691835, 16917504, 27248496, 30804502]; H4C11 (IntAct/BioGRID) [PMID 11691835, 16917504, 27248496, 30804502]; H4C12 (IntAct/BioGRID) [PMID 11691835, 16917504, 27248496, 30804502]; H4C13 (IntAct/BioGRID) [PMID 11691835, 16917504, 27248496, 30804502]; H4C14 (IntAct/BioGRID) [PMID 11691835, 16917504, 27248496, 30804502]; H4C15 (IntAct/BioGRID) [PMID 11691835, 16917504, 27248496, 30804502]; H4C16 (IntAct/BioGRID) [PMID 11691835, 16917504, 27248496, 30804502]; H4C2 (IntAct/BioGRID) [PMID 11691835, 16917504, 27248496, 30804502]; H4C3 (IntAct/BioGRID) [PMID 11691835, 16917504, 27248496, 30804502]; H4C4 (IntAct/BioGRID) [PMID 11691835, 16917504, 27248496, 30804502]; H4C5 (IntAct/BioGRID) [PMID 11691835, 16917504, 27248496, 30804502]; H4C6 (IntAct/BioGRID) [PMID 11691835, 16917504, 27248496, 30804502]; H4C8 (IntAct/BioGRID) [PMID 11691835, 16917504, 27248496, 30804502]; H4C9 (IntAct/BioGRID) [PMID 11691835, 16917504, 27248496, 30804502]; HCFC1 (DIP) [PMID 23995757]; HDAC1 (BioGRID) [PMID 22939629, 26344197, 35831314]; HDAC2 (BIND/BioGRID/HPRD) [PMID 12198550, 15775975, 22939629, 26344197, 35831314]; HDAC3 (HPRD) [PMID 16917504]; HDAC7 (BIND) [PMID 15616580]; HDGF (BioGRID) [PMID 21907836]; HDLBP (BioGRID) [PMID 36244648]; HECTD1 (BioGRID) [PMID 35831314]; HESX1 (BIND) [PMID 15616580]; HEXIM1 (BioGRID) [PMID 29845934].
SMARCA5 interacts with HMGA1 (BioGRID) [PMID 35271311]; HMGB1 (IntAct/BioGRID) [PMID 29721183]; HMGN4 (BioGRID) [PMID 33961781]; HMGN5 (BioGRID) [PMID 35271311]; HMGXB4 (DIP/BioGRID) [PMID 23995757, 24981860, 35271311, 35831314]; HNF4A (BIND) [PMID 14988562]; HNRNPC (BioGRID) [PMID 35831314]; HNRNPCL2 (BioGRID) [PMID 33961781]; HNRNPM (BioGRID) [PMID 22939629]; HNRNPR (BioGRID) [PMID 22939629]; HNRNPU (IntAct/BioGRID) [PMID 26496610]; HOXC10 (BIND) [PMID 15616580]; HOXC8 (BIND) [PMID 15616580]; HSPA1A (HPRD) [PMID 12167701]; HSPA1B (HPRD) [PMID 12167701]; HSPA5 (BioGRID) [PMID 35831314]; HSPA8 (BioGRID) [PMID 32687490, 35831314]; HUWE1 (BioGRID) [PMID 35831314]; IFI16 (IntAct/BioGRID) [PMID 25665578, 25693804]; IGFBP6 (BIND) [PMID 15616580]; IK (BioGRID) [PMID 22939629]; ING4 (BioGRID) [PMID 35271311]; INO80 (BioGRID) [PMID 26344197]; IPO8 (BIND) [PMID 15616580]; IPO9 (BioGRID) [PMID 26344197].
SMARCA5 interacts with KAT2A (IntAct/BioGRID) [PMID 30021884]; KCNAB1 (BIND) [PMID 15616580]; KDF1 (BioGRID) [PMID 32239614]; KDM1A (BioGRID) [PMID 35831314]; KDR (IntAct/BioGRID) [PMID 35384245]; KIF14 (BioGRID) [PMID 31586073]; KIF20A (BioGRID) [PMID 31586073]; KIF23 (BioGRID) [PMID 35831314]; KIF4A (BioGRID) [PMID 35831314]; KLHL20 (BioGRID) [PMID 33961781]; KMT2B (DIP) [PMID 23995757]; KPNA1 (BioGRID) [PMID 33961781]; KRR1 (BioGRID) [PMID 33961781]; KRT6B (BIND) [PMID 15616580]; KRT8 (BIND) [PMID 15616580]; LIN37 (BioGRID) [PMID 24981860]; LIN9 (BioGRID) [PMID 24981860]; LMNA (BioGRID) [PMID 22412018]; LMTK3 (IntAct/BioGRID) [PMID 35384245]; LOXL2 (BioGRID) [PMID 31409639]; LRRFIP1 (BioGRID) [PMID 35831314]; LRRK2 (IntAct/BioGRID) [PMID 31046837]; LTF (BIND) [PMID 15616580]; MACROH2A1 (BioGRID) [PMID 28242625]; MAF (BioGRID/HPRD) [PMID 16675956].
SMARCA5 interacts with MAFB (BioGRID) [PMID 31822558]; MAGEA3 (BioGRID) [PMID 33961781]; MAGEB2 (BioGRID) [PMID 33961781]; MANF (BIND) [PMID 15616580]; MAP4K4 (BioGRID) [PMID 35271311]; MAPKAPK3 (BIND) [PMID 15616580]; MARS1 (BIND) [PMID 15616580]; MAX (IntAct/BioGRID) [PMID 25609649]; MBD2 (BioGRID) [PMID 24981860, 35831314]; MBD3 (BioGRID) [PMID 22939629, 24981860, 35831314]; MCM3 (BioGRID) [PMID 15775975]; MDM2 (BIND) [PMID 15616580]; MECOM (BioGRID) [PMID 23858473]; MEN1 (BioGRID) [PMID 35850772]; METAP2 (BIND) [PMID 15616580]; MKRN1 (BioGRID) [PMID 32460013]; MKRN2 (BIND) [PMID 15616580]; MLH1 (BIND) [PMID 15616580]; MME (BIND) [PMID 15616580]; MSH2 (BioGRID) [PMID 22939629]; MST1R (IntAct/BioGRID) [PMID 35384245]; MTA1 (BioGRID) [PMID 24981860, 35831314]; MTA2 (DIP/BioGRID) [PMID 23995757, 24981860, 35831314]; MTA3 (BioGRID) [PMID 24981860]; MTF1 (BioGRID) [PMID 28416769].
SMARCA5 interacts with MTF2 (BioGRID) [PMID 24981860]; MYBBP1A (BioGRID) [PMID 22147730, 22586326]; MYBL2 (BioGRID) [PMID 24981860]; MYC (IntAct/BioGRID) [PMID 17314511, 21150319, 29467282, 35013218, 36424410]; MYCN (BioGRID) [PMID 35013218]; MYH1 (IntAct) [PMID 16514417]; MYLK2 (IntAct/BioGRID) [PMID 31980649]; MYO1C (BioGRID/HPRD) [PMID 16514417, 23555303, 35831314]; MYO1E (BioGRID) [PMID 35271311]; NAA40 (BioGRID) [PMID 33916271]; NAB2 (BIND) [PMID 15616580]; NCAPG (BioGRID) [PMID 35831314]; NCK1 (BioGRID) [PMID 35271311]; NCL (BioGRID) [PMID 27049334]; NCOR1 (HPRD) [PMID 16917504]; NCOR2 (BIND) [PMID 15616580]; NCSTN (BioGRID) [PMID 22939629]; NECAP1 (BioGRID) [PMID 35271311]; NELFB (IntAct) [PMID 20195357]; NFATC1 (IntAct/BioGRID) [PMID 25609649]; NFATC2 (BioGRID) [PMID 27637333]; NKX2-1 (BioGRID) [PMID 28192407]; NLRP3 (IntAct/BioGRID) [PMID 26496610]; NOTCH1 (IntAct/BioGRID) [PMID 23022380]; NPM1 (IntAct/BioGRID) [PMID 26496610, 33961781].
SMARCA5 interacts with NR2C2 (BioGRID) [PMID 30463901]; NR5A1 (IntAct) [PMID 24635384]; NSD2 (BioGRID) [PMID 31248990]; NTRK1 (BioGRID) [PMID 25921289]; NTS (BIND) [PMID 15616580]; NUCKS1 (BioGRID) [PMID 35271311]; NUMA1 (BioGRID) [PMID 35271311]; NUP93 (BioGRID) [PMID 35831314]; NUPR1 (BioGRID) [PMID 32780723]; OBSL1 (BioGRID) [PMID 24711643]; OVOL2 (BioGRID) [PMID 35896951]; PARP1 (BioGRID) [PMID 35271311]; PDHA1 (IntAct/BioGRID) [PMID 29128334]; PDZD8 (BioGRID) [PMID 35271311]; PFDN5 (BIND) [PMID 15616580]; PHC1 (HPRD) [PMID 12167701]; PHC2 (HPRD) [PMID 12167701]; PHF1 (BioGRID) [PMID 24981860]; PHGDH (BioGRID) [PMID 22939629]; PHIP (BioGRID) [PMID 29089422]; PIPSL (BioGRID) [PMID 33961781]; PLEKHA4 (BioGRID) [PMID 31091453]; POLE3 (BioGRID) [PMID 10880450, 12434153, 14759371, 26344197, 33961781, 35271311 and 1 more]; POLR1A (BioGRID) [PMID 22147730, 22586326]; POLR1B (IntAct) [PMID 16514417].
SMARCA5 interacts with POLR1C (BioGRID) [PMID 26344197]; POLR2E (BioGRID) [PMID 35831314]; POLR3A (BioGRID) [PMID 22939629, 26344197]; POLR3B (BioGRID) [PMID 26344197]; POPDC2 (BIND) [PMID 15616580]; PPAN (BioGRID) [PMID 24981860]; PPARG (BioGRID) [PMID 30699358]; PPP1CA (BioGRID) [PMID 22939629]; PPP1R12A (BioGRID) [PMID 35831314]; PRC1 (BioGRID) [PMID 31586073]; PRDM16 (BioGRID) [PMID 30462309]; PRKDC (BioGRID) [PMID 22939629]; PRKN (BioGRID) [PMID 35256949, 35509820]; PRPF4 (BioGRID) [PMID 35831314]; PRPF40A (BioGRID) [PMID 35831314]; PTBP3 (IntAct) [PMID 22575643]; PTEN (BioGRID) [PMID 31685992]; PTPRG (BIND) [PMID 15616580]; PWWP2A (BioGRID) [PMID 24981860]; PXK (BIND) [PMID 15616580]; PYHIN1 (IntAct/BioGRID) [PMID 25665578]; RAB5A (IntAct/BioGRID) [PMID 31980649]; RABL6 (BioGRID) [PMID 35831314]; RAD18 (BioGRID) [PMID 31076518]; RAD21 (BioGRID/HPRD) [PMID 12198550, 35831314].
SMARCA5 interacts with RAF1 (BioGRID) [PMID 36244648]; RALY (BioGRID) [PMID 35831314]; RAN (BioGRID) [PMID 35831314]; RANBP2 (BioGRID) [PMID 35831314]; RARA (BioGRID) [PMID 26496610, 33961781]; RARB (BIND) [PMID 15616580]; RASAL1 (BIND) [PMID 15616580]; RBBP4 (DIP/BioGRID) [PMID 12198550, 22939629, 23995757, 26344197, 33961781, 35271311 and 1 more]; RBBP5 (DIP/BioGRID) [PMID 23995757, 35831314]; RBBP7 (IntAct/BioGRID) [PMID 26186194, 28514442, 33961781, 35831314]; RBM14 (BioGRID) [PMID 22939629]; RBM39 (BioGRID) [PMID 28302793]; RBMS3 (BIND) [PMID 15616580]; RBPJ (IntAct/BioGRID) [PMID 25609649]; RBSN (BIND) [PMID 15616580]; RCHY1 (BioGRID) [PMID 34091597]; RCN1 (BioGRID) [PMID 35831314]; RCOR1 (BioGRID) [PMID 35831314]; RECQL4 (BioGRID) [PMID 29229926]; REST (BioGRID) [PMID 27976729]; REXO4 (BioGRID) [PMID 24981860]; RIGI (BioGRID) [PMID 32513696]; RING1 (BioGRID/HPRD) [PMID 12167701, 35831314]; RIOK1 (BioGRID) [PMID 21081503]; RNASEL (HPRD) [PMID 12167701].
SMARCA5 interacts with RNF168 (BioGRID) [PMID 23264744]; RNF2 (BioGRID/HPRD) [PMID 12167701, 24457600]; RNF4 (BioGRID) [PMID 32521226]; RPA1 (BioGRID) [PMID 24332808]; RPA2 (BioGRID) [PMID 24332808]; RPA3 (BioGRID) [PMID 24332808]; RPL10 (IntAct/BioGRID) [PMID 26496610]; RPL13 (BioGRID) [PMID 33961781]; RPL23A (BIND) [PMID 15616580]; RPL30 (IntAct/BioGRID) [PMID 28514442]; RPS19 (BioGRID) [PMID 33961781, 35831314]; RPS3A (BioGRID) [PMID 35831314]; RRP1B (IntAct) [PMID 20926688]; RSF1 (IntAct/BioGRID) [PMID 10747848, 12972596, 18519663, 26666816, 35271311, 35831314]; RTN1 (BioGRID) [PMID 33961781]; RUVBL1 (BioGRID) [PMID 22939629, 26344197]; RUVBL2 (BioGRID) [PMID 22939629, 35271311]; S100A9 (BioGRID) [PMID 22939629]; SAP18 (BioGRID) [PMID 22939629, 35831314]; SAP30 (BioGRID) [PMID 24981860, 35831314]; SATB1 (BioGRID/HPRD) [PMID 12374985]; SATB2 (DIP) [PMID 23995757]; SCARNA22 (BioGRID) [PMID 22751105]; SCHIP1 (BIND) [PMID 15616580]; SCMH1 (HPRD) [PMID 12167701].
SMARCA5 interacts with SEPTIN2 (BioGRID) [PMID 22939629]; SEPTIN7 (BioGRID) [PMID 22939629]; SF3B1 (BioGRID) [PMID 35831314]; SFPQ (BioGRID) [PMID 22939629]; SHCBP1 (BioGRID) [PMID 35831314]; SHQ1 (BIND) [PMID 15616580]; SIN3A (BioGRID) [PMID 18535655, 35831314]; SIRT6 (BioGRID) [PMID 23240041, 34244565]; SMARCA1 (DIP/BioGRID) [PMID 22939629, 23995757, 24981860]; SMARCA2 (BioGRID) [PMID 35831314]; SMARCA4 (BioGRID) [PMID 35831314]; SMARCAD1 (BioGRID) [PMID 21549307]; SMARCB1 (BioGRID) [PMID 35831314]; SMARCC1 (BioGRID) [PMID 22939629, 35831314]; SMARCC2 (BioGRID) [PMID 22939629, 35831314]; SMC1A (BioGRID) [PMID 12198550, 35831314]; SMC2 (BioGRID) [PMID 35831314]; SMC3 (BioGRID) [PMID 12198550, 35831314]; SMC4 (BioGRID) [PMID 35831314]; SMC6 (IntAct/BioGRID) [PMID 30021884]; SNCA (BioGRID) [PMID 36634849]; SNRNP70 (BioGRID) [PMID 35831314]; SNRPF (BIND) [PMID 15616580]; SNW1 (IntAct/BioGRID) [PMID 20467437]; SOAT2 (BIND) [PMID 15616580].
SMARCA5 interacts with SOD2 (IntAct) [PMID 20195357]; SOX2 (BioGRID) [PMID 21280222, 21532573]; SP1 (BIND) [PMID 15616580]; SPON2 (HPRD) [PMID 11532953]; SRC (IntAct/BioGRID) [PMID 31980649]; SRRT (BioGRID) [PMID 35831314]; SRSF1 (BioGRID) [PMID 33562358]; SRSF12 (IntAct/BioGRID) [PMID 30021884]; SS18 (BioGRID) [PMID 22439931]; SSR3 (BIND) [PMID 15616580]; SSRP1 (BioGRID) [PMID 35271311, 35831314]; SSX2 (BioGRID) [PMID 22439931]; SSX2B (BioGRID) [PMID 22439931]; STAG1 (BioGRID) [PMID 35831314]; STAG2 (BioGRID) [PMID 31010829, 35831314]; STAU1 (BioGRID) [PMID 30948266]; STIP1 (BioGRID) [PMID 33239621]; SUDS3 (BioGRID) [PMID 24981860]; SUPT16H (BioGRID) [PMID 35831314]; SUZ12 (BioGRID) [PMID 24457600]; SYMPK (BioGRID) [PMID 35831314]; TADA3 (BIND) [PMID 15616580]; TAF6 (BioGRID) [PMID 35831314]; TBX3 (BIND) [PMID 15616580]; TBX5 (BioGRID) [PMID 35182466].
SMARCA5 interacts with TEAD2 (IntAct/BioGRID) [PMID 25609649]; TEK (IntAct/BioGRID) [PMID 35384245]; TFAM (BioGRID) [PMID 24981860]; TGFBR2 (BIND) [PMID 15616580]; THRB (HPRD) [PMID 16917504]; TIPARP (BioGRID) [PMID 35439318]; TLR9 (BioGRID) [PMID 30277474]; TM4SF4 (BIND) [PMID 15616580]; TNPO1 (BioGRID) [PMID 35831314]; TOMM70 (IntAct) [PMID 36217030]; TOP1 (BioGRID) [PMID 35271311]; TOPBP1 (BIND) [PMID 15616580]; TP53 (IntAct/BioGRID) [PMID 25609649, 32807901]; TPR (BioGRID) [PMID 35831314]; TREX1 (BIND) [PMID 15616580]; TRIM28 (BioGRID) [PMID 29955894, 32068487]; TRIM33 (IntAct) [PMID 20603019]; TRIM67 (BioGRID) [PMID 36215168]; TSR1 (BioGRID) [PMID 35831314]; TUBA1C (BioGRID) [PMID 35831314]; TUBB (BioGRID) [PMID 35831314]; TUBB3 (BioGRID) [PMID 35831314]; TUBB4B (BioGRID) [PMID 35831314]; U2AF2 (BioGRID) [PMID 35831314]; UBD (HPRD) [PMID 12972596].
SMARCA5 interacts with UBTF (BioGRID) [PMID 22147730]; UHRF1 (BioGRID) [PMID 28803780]; USF1 (BioGRID) [PMID 17846119]; USP15 (BioGRID) [PMID 35831314]; USP7 (BioGRID) [PMID 36243803]; UTP23 (BioGRID) [PMID 33961781]; VARS1 (BioGRID) [PMID 35831314]; VCAM1 (IntAct) [PMID 22623428]; VCP (BioGRID) [PMID 23383273]; VHL (BIND) [PMID 15616580]; VIRMA (BioGRID) [PMID 29507755, 35831314]; WDR11 (BioGRID) [PMID 35831314]; WDR5 (DIP/BioGRID) [PMID 23995757, 35831314]; WDR76 (BioGRID) [PMID 27248496]; WNK1 (BIND) [PMID 15616580]; WTAP (BioGRID) [PMID 35831314]; XPC (IntAct) [PMID 34591642]; XRCC5 (BioGRID) [PMID 21172662]; XRCC6 (BioGRID) [PMID 30585729]; YAP1 (BioGRID) [PMID 27684187]; YY1 (IntAct/BioGRID) [PMID 35140242, 35831314]; ZBTB2 (BioGRID) [PMID 33301849]; ZBTB7A (BioGRID) [PMID 26446488]; ZC3H13 (BioGRID) [PMID 35831314]; ZC3H18 (BioGRID) [PMID 29298432].
SMARCA5 interacts with ZDHHC5 (IntAct) [PMID 31402609]; ZFP91 (BioGRID) [PMID 35831314]; ZMYND11 (BioGRID) [PMID 35705031]; ZNF330 (BioGRID) [PMID 34079125]; ZNF462 (DIP) [PMID 23995757]; ZNF512B (BioGRID) [PMID 24981860]; ZRANB1 (BioGRID) [PMID 35944360].
SMARCA5 is affected by ribosomal RNA (IntAct) [PMID 12769854, 14681455, 15558034, 16514417, 16603771, 21326359 and 7 more].
SMARCA5 is in a complex with BAZ1A (IntAct/CORUM) [PMID 10655480, 10747848, 10880450, 12198550, 12434153, 14681455 and 1 more]; BAZ1B (IntAct/CORUM) [PMID 11980720, 12769854, 14681455, 15543136, 15558034, 16514417 and 11 more]; BAZ2A (IntAct/CORUM) [PMID 14681455, 16085498]; BMI1 (CORUM) [PMID 12167701, 15009096]; CBX2 (CORUM) [PMID 12167701]; CBX3 (CORUM) [PMID 15009096]; CBX4 (CORUM) [PMID 12167701]; CBX8 (CORUM) [PMID 12167701, 15009096]; CENPA (CORUM) [PMID 15009096]; CENPB (CORUM) [PMID 15009096]; CENPC (CORUM) [PMID 15009096]; CENPH (CORUM) [PMID 15009096]; CENPI (CORUM) [PMID 15009096]; CENPK (CORUM) [PMID 15009096]; CENPL (CORUM) [PMID 15009096]; CENPM (CORUM) [PMID 15009096]; CENPO (CORUM) [PMID 15009096]; CENPU (CORUM) [PMID 15009096]; CHD3 (CORUM) [PMID 12198550, 12453419]; CHRAC1 (IntAct/CORUM) [PMID 10880450, 12434153, 14681455, 14759371]; COBLL1 (CORUM) [PMID 15009096]; CPSF2 (CORUM) [PMID 12453419]; CUL4A (CORUM) [PMID 15009096]; DDB1 (CORUM) [PMID 15009096]; DDX21 (IntAct/CORUM) [PMID 12769854, 14681455, 15558034, 16514417, 16603771, 21326359 and 8 more].
SMARCA5 is in a complex with DEK (IntAct/CORUM) [PMID 12769854, 14681455, 15558034, 16514417, 16603771, 21326359 and 8 more]; DHX38 (CORUM) [PMID 15009096]; DNMT3B (CORUM) [PMID 15148359]; EFTUD2 (CORUM) [PMID 12453419]; ERCC6 (IntAct/CORUM) [PMID 12769854, 14681455, 15558034, 16514417, 16603771, 21326359 and 8 more]; FBL (CORUM) [PMID 15009096]; HDAC1 (CORUM) [PMID 12198550, 12453419, 15148359]; HDAC2 (CORUM) [PMID 12198550, 12453419, 15775975]; HSPA1A (CORUM) [PMID 12167701]; HSPA5 (CORUM) [PMID 15009096]; HSPA8 (CORUM) [PMID 15009096]; KDM1A (CORUM) [PMID 12453419]; KIF23 (CORUM) [PMID 15009096]; KIF4A (CORUM) [PMID 15148359]; KMT2A (CORUM) [PMID 12453419]; MBD2 (CORUM) [PMID 12198550]; MBD3 (CORUM) [PMID 12198550, 12453419]; MTA1 (CORUM) [PMID 12198550]; MTA2 (CORUM) [PMID 12198550, 12453419]; MYBBP1A (IntAct/CORUM) [PMID 12769854, 14681455, 15558034, 16514417, 16603771, 21326359 and 8 more]; MYO1C (IntAct/CORUM) [PMID 12769854, 14681455, 15558034, 16514417, 16603771, 21326359 and 8 more]; NUP93 (CORUM) [PMID 15009096]; PHC1 (CORUM) [PMID 12167701]; PHC2 (CORUM) [PMID 12167701]; PHC3 (CORUM) [PMID 12167701].
SMARCA5 is in a complex with PLPPR3 (CORUM) [PMID 15009096]; POLE3 (IntAct/CORUM) [PMID 10880450, 12434153, 14681455, 14759371]; RACGAP1 (CORUM) [PMID 15009096]; RAD21 (CORUM) [PMID 12198550]; RAN (CORUM) [PMID 12453419]; RBBP4 (CORUM) [PMID 12198550, 12453419]; RBBP5 (CORUM) [PMID 12453419]; RBBP7 (CORUM) [PMID 12198550, 12453419]; RING1 (CORUM) [PMID 12167701, 15009096]; RNF2 (CORUM) [PMID 12167701, 15009096]; RSF1 (IntAct/CORUM) [PMID 9836642, 14681455, 15009096, 19398759]; SAP18 (CORUM) [PMID 12453419]; SAP30 (CORUM) [PMID 12453419]; SCMH1 (CORUM) [PMID 12167701]; SF3B1 (IntAct/CORUM) [PMID 12769854, 14681455, 15558034, 16514417, 16603771, 21326359 and 8 more]; SHCBP1 (CORUM) [PMID 15009096]; SIN3A (CORUM) [PMID 12453419, 15148359]; SMARCA2 (CORUM) [PMID 12453419]; SMARCB1 (CORUM) [PMID 12453419]; SMARCC1 (CORUM) [PMID 12453419]; SMARCC2 (CORUM) [PMID 12453419]; SMC1A (CORUM) [PMID 12198550]; SMC2 (CORUM) [PMID 15148359]; SMC3 (CORUM) [PMID 12198550]; SMC4 (CORUM) [PMID 15148359].
SMARCA5 is in a complex with SPEF2 (CORUM) [PMID 16603771]; SRRT (CORUM) [PMID 15009096]; SSRP1 (CORUM) [PMID 15009096]; STAG1 (CORUM) [PMID 12198550]; STAG2 (CORUM) [PMID 12198550]; SUPT16H (CORUM) [PMID 15009096]; SYMPK (CORUM) [PMID 12453419]; TAF1 (CORUM) [PMID 12453419]; TAF12 (CORUM) [PMID 12453419]; TAF6 (CORUM) [PMID 12453419]; TAF9 (CORUM) [PMID 12453419]; TBP (CORUM) [PMID 12453419]; VIRMA (CORUM) [PMID 15009096]; WDR11 (CORUM) [PMID 15009096]; WDR5 (CORUM) [PMID 12453419]; WTAP (CORUM) [PMID 15009096]; YY1 (CORUM) [PMID 12167701]; ZC3H13 (CORUM) [PMID 15009096]; ZFP91 (CORUM) [PMID 15009096].